Organism: Homo sapiens
Source: Rat Genome Database disease ontology annotations
Evidence codes: IAGP association of genotype and phenotype

Genes annotated directly (1):
- RNH1 (ribonuclease/angiogenin inhibitor 1): susceptibility, IAGP from OMIM

Disease: encephalitis, acute, infection-induced, 12
An autosomal recessive disorder characterized by episodic acute encephalopathy associated with infections and febrile illness. Patients present with neurologic symptoms in the first months or years of life, usually after normal early development. Susceptibility to infection-induced acute encephalitis-12 is caused by homozygous or compound heterozygous mutation in the RNH1 gene on chromosome 11p15.
Identifier: DOID:9009449
Synonyms: ANE2
Parent terms: is a encephalitis
